Cell type: Basophils
Species: Homo sapiens
Database: xCell

Signature 1 from FANTOM (45):
AMOTL2, CD72, MYH1, BMP10, PRKACG, LAMB4, ART3, KCNA5, PRL, SMCP, TGM3, TCL1A, ARHGAP17, C11orf16, DEFA5, SLC17A6, CASS4, ARR3, OMG, LECT2, GPR3, OTUD7B, LRTM1, C8A, FRS3,
TEX12, LEP, ALAS2, MPO, NPY5R, TSBP1, AKAP4, CLCA4, KCNJ13, SLCO5A1, HP, AHCTF1, DIPK2B, GATC, CXCR2, ONECUT1, FBRS, EFNA2, ATXN3L, HPSE2

Signature 2 from FANTOM (197):
ABCB11, ACSM5, ACTN2, ADAM7, ADAMDEC1, ADCY2, ADH1A, ADM2, ADPRH, ADRA1A, AGTR2, AHCTF1, AIPL1, AKAP4, ALDH1A2, ALDOB, AMOTL2, APOF, ARR3, ART1, ART3, ATXN3L, BMP10, BRDT, BRIP1,
C11orf16, C8A, C9, CACNG3, CALY, CASS4, CCDC70, CCL21, CD177, CEACAM7, CETP, CLCA4, CLEC3B, CLEC4E, COL19A1, CPA1, CRB1, CRHR2, CTRL, CXCR2, CYP17A1, CYP19A1, CYP21A2, CYP2A7, CYP4F8,
DAZL, DCT, DDX4, DNAH3, DNAJC28, DSP, EFNA2, ELSPBP1, EPHA3, F13B, F9, FBRS, FBXO22, FCN2, FGF23, FHL5, FRS3, FSTL4, GABRA1, GABRG3, GATC, GNG3, GPR3, GPR85, GRB2,
GRIK4, GRIN2A, GRM4, GRM7, GUCA1B, H2BC13, HJURP, HP, HPSE2, HTN3, HTR1D, HTR1E, HTR3B, HTR6, IBSP, IFNAR1, IFNW1, IL12RB1, IL26, INHA, INSL6, INVS, IRF4, KCNA4, KCNC3,
KCND3, KCNJ1, KCNJ13, KERA, KHDRBS2, KRT19, KRT24, KRT33B, KRT83, KRT84, LECT2, LPO, MAGEB4, MAGEL2, MAPK12, MCF2, MEPE, MOBP, MRPS15, MRPS7, MS4A4A, MUC7, MYF6, MYLK3, MYO15A,
MYOC, MYOD1, MYOZ1, NEUROD6, NKX6-1, NPVF, NPY5R, NR1I3, NR2E3, NTRK1, NTRK2, ONECUT1, PAX7, PDE11A, PDHA2, PDPR, PDZRN4, PHOX2B, PLP1, PMP2, PNMA3, POU1F1, PPEF2, PRKACG, PRL,
RBMXL2, RBPJL, RPP38, SCN7A, SEMG2, SI, SLC10A2, SLC13A1, SLC17A6, SLC24A2, SLC30A4, SLC5A4, SLC5A5, SLC6A1, SLC6A11, SLCO1C1, SLCO5A1, SMCP, SMR3B, SPACA1, SPO11, SPTBN5, SSX3, SSX5, TAC1,
TACC3, TAS2R14, TCL1A, TEX12, TFDP3, TLL2, TNNT2, TNNT3, TNP2, TRIM48, TRPM1, TRPM3, TSBP1, UNC5C, USH2A, VPREB1, WASL, ZKSCAN3, ZNF16, ZNF214, ZPBP, ZXDB

Signature 3 from FANTOM (8):
NPY5R, TMEM212, SSX3, C11orf16, SSX5, NR2E3, PCDHA2, SCGB2A2

Signature 1 from NOVERSHTERN (42):
- TBK1 (TANK binding kinase 1)
- GTF3C1 (general transcription factor IIIC subunit 1)
- GSTO1 (glutathione S-transferase omega 1)
- NMUR1 (neuromedin U receptor 1)
- GPR183 (G protein-coupled receptor 183)
- TUBB1 (tubulin beta 1 class VI)
- JMJD6 (jumonji domain containing 6, arginine demethylase and lysine hydroxylase)
- FGR (FGR proto-oncogene, Src family tyrosine kinase)
- GZMH (granzyme H)
- RFX2 (regulatory factor X2)
- GRK6 (G protein-coupled receptor kinase 6)
- PF4V1 (platelet factor 4 variant 1)
- LAIR2 (leukocyte associated immunoglobulin like receptor 2)
- RNASE2 (ribonuclease A family member 2)
- RGS1 (regulator of G protein signaling 1)
- NAA16 (N-alpha-acetyltransferase 16, NatA auxiliary subunit)
- PADI4 (peptidyl arginine deiminase 4)
- WRAP53 (WD repeat containing antisense to TP53)
- KLRD1 (killer cell lectin like receptor D1)
- NKG7 (natural killer cell granule protein 7)
- HRH2 (histamine receptor H2)
- S100A12 (S100 calcium binding protein A12)
- RETN (resistin)
- DENND1A (DENN domain containing 1A)
- VIM (vimentin)
- MMP8 (matrix metallopeptidase 8)
- LILRA1 (leukocyte immunoglobulin like receptor A1)
- LILRA2 (leukocyte immunoglobulin like receptor A2)
- CD101 (CD101 molecule)
- VAPA (VAMP associated protein A)
- BCL2L11 (BCL2 like 11)
- GZMB (granzyme B)
- DEFA4 (defensin alpha 4)
- FCN1 (ficolin 1)
- POLDIP3 (DNA polymerase delta interacting protein 3)
- XCL1 (X-C motif chemokine ligand 1)
- CYSLTR2 (cysteinyl leukotriene receptor 2)
- PLCB2 (phospholipase C beta 2)
- CLK1 (CDC like kinase 1)
- PI4KB (phosphatidylinositol 4-kinase beta)
- ERN1 (endoplasmic reticulum to nucleus signaling 1)
- GNLY (granulysin)

Signature 2 from NOVERSHTERN (11):
WRAP53, NCR1, FCN1, CEACAM8, POLDIP3, BCL2L11, NXT1, DERL2, DENND1A, PI4KB, NMUR1

Signature 3 from NOVERSHTERN (8):
- BCL2L11 (BCL2 like 11)
- DENND1A (DENN domain containing 1A)
- FCN1 (ficolin 1)
- NCR1 (natural cytotoxicity triggering receptor 1)
- NMUR1 (neuromedin U receptor 1)
- NXT1 (nuclear transport factor 2 like export factor 1)
- POLDIP3 (DNA polymerase delta interacting protein 3)
- WRAP53 (WD repeat containing antisense to TP53)
